Organism: Mus musculus
Source: MSigDB 2026.2.Mm, GO molecular function

Members (5):
- Phospho1 (phosphatase, orphan 1)
- Plcg2 (phospholipase C, gamma 2)
- Sgms1 (sphingomyelin synthase 1)
- Sgms2 (sphingomyelin synthase 2)
- Smpd1 (sphingomyelin phosphodiesterase 1, acid lysosomal)

Gene list: GOMF_PHOSPHATIDYLCHOLINE_PHOSPHOLIPASE_C_ACTIVITY
phosphatidylcholine phospholipase C activity
Exact source: GO:0034480
